# SP-600125

Organism: Homo sapiens
Source: DGIdb

Targets (89):
- NEK4 (NIMA related kinase 4): DTC
- PRKCG (protein kinase C gamma): DTC
- CYP1A2 (cytochrome P450 family 1 subfamily A member 2): DTC
- MAPK10 (mitogen-activated protein kinase 10): DTC
- DYRK1A (dual specificity tyrosine phosphorylation regulated kinase 1A): DTC
- STK3 (serine/threonine kinase 3): DTC
- NTRK2 (neurotrophic receptor tyrosine kinase 2): DTC
- ROCK2 (Rho associated coiled-coil containing protein kinase 2): DTC
- ROCK1 (Rho associated coiled-coil containing protein kinase 1): DTC
- TYRO3 (TYRO3 protein tyrosine kinase): DTC
- RET (ret proto-oncogene): DTC
- ALDH1A1 (aldehyde dehydrogenase 1 family member A1): DTC
- CSNK2A1 (casein kinase 2 alpha 1): DTC
- INSR (insulin receptor): DTC
- CAMK2D (calcium/calmodulin dependent protein kinase II delta): DTC
- CDK2 (cyclin dependent kinase 2): DTC
- MAPK1 (mitogen-activated protein kinase 1): DTC
- LCK (LCK proto-oncogene, Src family tyrosine kinase): DTC
- CLK4 (CDC like kinase 4): DTC
- CLK2 (CDC like kinase 2): DTC
- CYP3A4 (cytochrome P450 family 3 subfamily A member 4): DTC
- CSNK1A1 (casein kinase 1 alpha 1): DTC
- CHEK2 (checkpoint kinase 2): DTC
- KDR (kinase insert domain receptor): DTC
- CYP2D6 (cytochrome P450 family 2 subfamily D member 6 (gene/pseudogene)): DTC
- NTRK3 (neurotrophic receptor tyrosine kinase 3): DTC
- CDK1 (cyclin dependent kinase 1): DTC
- CHEK1 (checkpoint kinase 1): DTC
- NEK2 (NIMA related kinase 2): DTC
- FRK (fyn related Src family tyrosine kinase): DTC
- GSK3A (glycogen synthase kinase 3 alpha): DTC
- TAOK1 (TAO kinase 1): DTC
- FGFR1 (fibroblast growth factor receptor 1): DTC
- SGK2 (serum/glucocorticoid regulated kinase 2): DTC
- POLB (DNA polymerase beta): DTC
- PBK (PDZ binding kinase): DTC
- KIT (KIT proto-oncogene, receptor tyrosine kinase): DTC
- FER (FER tyrosine kinase): DTC
- FES (FES proto-oncogene, tyrosine kinase): DTC
- FLT3 (fms related receptor tyrosine kinase 3): DTC
- RPS6KB1 (ribosomal protein S6 kinase B1): DTC
- MKNK2 (MAPK interacting serine/threonine kinase 2): DTC
- FLT1 (fms related receptor tyrosine kinase 1): DTC
- PRKD3 (protein kinase D3): DTC
- LYN (LYN proto-oncogene, Src family tyrosine kinase): DTC
- MARK3 (microtubule affinity regulating kinase 3): DTC
- MATK (megakaryocyte-associated tyrosine kinase): DTC
- MAP4K4 (mitogen-activated protein kinase kinase kinase kinase 4): DTC
- CAMK2B (calcium/calmodulin dependent protein kinase II beta): DTC
- MAP4K2 (mitogen-activated protein kinase kinase kinase kinase 2): DTC
- MET (MET proto-oncogene, receptor tyrosine kinase): DTC
- HIPK4 (homeodomain interacting protein kinase 4): DTC
- GSK3B (glycogen synthase kinase 3 beta): DTC
- PLK4 (polo like kinase 4): DTC
- CDK5 (cyclin dependent kinase 5): DTC
- CSNK1G3 (casein kinase 1 gamma 3): DTC
- CSNK1G2 (casein kinase 1 gamma 2): DTC
- MELK (maternal embryonic leucine zipper kinase): DTC
- IRAK4 (interleukin 1 receptor associated kinase 4): DTC
- MAPK9 (mitogen-activated protein kinase 9): DTC
- PIM2 (Pim-2 proto-oncogene, serine/threonine kinase): DTC
- MAP3K20 (mitogen-activated protein kinase kinase kinase 20): DTC
- PDPK1 (3-phosphoinositide dependent protein kinase 1): DTC
- BRSK1 (BR serine/threonine kinase 1): DTC
- CSF1R (colony stimulating factor 1 receptor): DTC
- CAMK2G (calcium/calmodulin dependent protein kinase II gamma): DTC
- PIM1 (Pim-1 proto-oncogene, serine/threonine kinase): DTC
- STK17A (serine/threonine kinase 17a): DTC
- MINK1 (misshapen like kinase 1): DTC
- PRKD2 (protein kinase D2): DTC
- FLT4 (fms related receptor tyrosine kinase 4): DTC
- CDC7 (cell division cycle 7): DTC
- AURKB (aurora kinase B): DTC
- PHKG2 (phosphorylase kinase catalytic subunit gamma 2): DTC
- SLK (STE20 like kinase): DTC
- CSNK1D (casein kinase 1 delta): DTC
- SYK (spleen associated tyrosine kinase): DTC
- DYRK3 (dual specificity tyrosine phosphorylation regulated kinase 3): DTC
- FGFR3 (fibroblast growth factor receptor 3): DTC
- DAPK3 (death associated protein kinase 3): DTC
- PIM3 (Pim-3 proto-oncogene, serine/threonine kinase): DTC
- NTRK1 (neurotrophic receptor tyrosine kinase 1): DTC
- MAPK8 (mitogen-activated protein kinase 8): DTC
- RPS6KA3 (ribosomal protein S6 kinase A3): DTC
- TYK2 (tyrosine kinase 2): DTC
- HIF1A (hypoxia inducible factor 1 subunit alpha): DTC
- BLK (BLK proto-oncogene, Src family tyrosine kinase): DTC
- HIPK2 (homeodomain interacting protein kinase 2): DTC
- ERBB4 (erb-b2 receptor tyrosine kinase 4): DTC
